Disease: autosomal recessive distal hereditary motor neuronopathy 10
Species: Rattus norvegicus
Database: Rat Genome Database disease ontology annotations
Description: An autosomal recessive distal hereditary motor neuronopathy characterized by distal muscle weakness and atrophy predominantly affecting the lower limbs and resulting in gait abnormalities and that has material basis in homozygous or compound heterozygous mutation in the VRK1 gene on chromosome 14q32.
Identifier: DOID:0081429
Synonyms: distal hereditary motor neuropathy, autosomal recessive 10; HMNR10; VRK1-related motor neuron disease
Parent terms: is a autosomal recessive distal hereditary motor neuronopathy
Evidence codes: ISO sequence orthology

Genes annotated directly (1):
- Vrk1 (VRK serine/threonine kinase 1): ISO from OMIM; ISO from ClinVar PMID:19646678
